L-gulonate 3-dehydrogenase activity
Homo sapiens, Gene Ontology annotations

Catalysis of the reaction: L-gulonate + NAD+ = 3-dehydro-L-gulonate + H+ + NADH.

Identifier: GO:0050104
Parent terms: is a oxidoreductase activity, acting on the CH-OH group of donors, NAD or NADP as acceptor
Aspect: molecular function
Evidence codes: IBA biological aspect of ancestor; IDA direct assay; IEA electronic annotation

Genes annotated directly (1):
- CRYL1 (crystallin lambda 1): enables, IDA PMID:15809331; IEA; IBA
